Transcription factor: ZNF705B (zinc finger protein 705B)
Species: Homo sapiens
Database: ChEA3 tissue library, adipose
Content: genes co-expressed with the factor in samples of this tissue

Co-expressed genes (300):
RP1-37N7.6 RP11-272G22.1 SPAG11B AP000567.27 DEFB108C RP11-137P24.5 IGKV3-31 RP11-266I3.9 RP11-29A2.1 TAF9P1 TAF9P2 RP3-477M7.6 RP11-496I2.8 RP4-593A12.1 SSU72L5 PGBD4P6 RP11-643N23.2 TAAR7P OR4N4 RP11-357E16.1 GEMIN8P2 RP11-361A23.2 SPAG11A GLT6D1 TRIM64
RP11-566F5.2 AC105443.2 FUNDC2P3 CDCA4P3 CDY10P CTD-2345H1.1 RP11-216P16.4 B4GALNT2P1 HSPE1P24 MTND4LP19 RP11-345P4.11 RP11-3L10.2 RCC2P2 RP11-335M9.1 ZCCHC13 RP11-143N13.3 MRPS21P7 ASB17 RP11-331H2.3 RP11-702M1.2 RP11-131J4.12 DAZ2 CTD-2144E22.11 AC012306.2 GAPDHP23
RP11-136B18.1 BPY2DP RP11-10A7.1 RP11-129I12.3 GAPDHP17 RP11-639F1.2 ZNF736P6Y RNASE12 RP11-507F16.1 LL0YNC03-29C1.1 DBIP1 RP1-232L24.1 LCE3B RFKP2 NDUFS5P4 CFL1P6 RP11-54O7.10 VN1R32P YWHAEP7 AC002429.4 RP11-386D6.3 RP11-556I14.3 RP11-322L17.1 TMEM14DP AC104843.4
SCGB1D5P JCHAINP1 TRAV9-1 RP11-680G24.1 AC138517.5 RP11-351I21.7 RP11-472F19.1 RP11-37O16.8 DEFB103B RPL39P33 DEFB103A VN1R64P AC087163.3 CT45A6 RP11-395A23.1 RP11-684B2.5 SCP2D1 BP-2171C21.5 FCGR1CP ATP5MC1P8 UBE2FP2 MED28P8 RP3-425C14.7 TAAR6 RPL31P15
COX6B1P6 TCEA1P1 GS1-594A7.5 MRPL32P1 UBE2V1P8 RP4-808O4.2 RP11-802H3.1 RP11-483E23.5 S100A1 AC004941.5 YAP1P2 GCHFR CTD-2290P7.1 AMYP1 CTC-535M15.1 DEFB105A OFD1P11Y RP11-313E19.1 RP1-267D11.1 RP5-891H21.1 HORMAD2 RPP40P2 CHCHD2P5 C2orf69P2 CRIP1P1
RP3-416J7.1 OR5AC4P RP11-295P22.3 AC073387.2 UGT2A2 SNRPCP1 HMGN3P1 COX7A2P2 STATH OR2AH1P BRK1P2 RP11-408E5.6 AC019129.1 CSN1S1 RP11-427E4.1 OR52B6 KLF3P2 AC073264.6 AC097499.2 VN1R13P DEFB104B RP11-467M13.2 SAR1AP4 ZNF705D RP11-726G23.2
TRIM64B OR4X1 RP11-138A23.1 AF228730.13 RP11-408E5.8 RP11-467N20.11 RP11-468N14.10 ZNF886P RP11-148O7.2 SNRPCP8 ELOCP22 DEFB108E RP11-589C21.1 RPS10P21 AC078899.4 GCNT1P4 HMGB1P25 ISCA1P3 RP11-812E19.12 GLULP6 RP11-719C20.1 RP11-174C7.1 RPS3P1 RP11-753E22.3 AC138472.4
RPL13AP TRAJ61 RP11-570J4.2 RP4-668E10.2 CTD-2323K18.3 DUXAP5 RP11-35D5.4 ELOCP20 RP11-5C23.4 RP11-59E19.3 CUX2P1 RP11-760D2.4 RP11-379I19.2 RP11-374M1.7 FMO11P AC013269.5 RP11-60E8.3 RP11-508N22.11 SEL1L2 AC000111.5 RP11-403N16.5 AC144838.2 RP1-101K10.4 RP11-467L19.6 RP11-402P6.5
AC016907.2 NMD3P2 OR4A45P CTB-95B16.1 RP11-44N17.2 OR9M1P RP11-467D10.2 CTD-2335O3.2 SOCS2P1 RP11-393N21.1 ARL5AP1 TRBJ2-4 RP11-642D6.1 OXT RAP1BP2 AP000358.5 AL591704.9 HLFP1 RPL12P23 RP11-758H6.1 XTBD1P3 AC007322.7 AC074033.1 ZNF646P1 RP11-93H12.3
RP11-101P17.14 CTD-2022H16.1 USP9YP30 CH17-118O6.4 NPAP1P7 RP11-1072C15.7 NEK4P1 H2BW1 SLC25A39P2 LRRC72 RPS3AP52 RP11-393K12.4 ZNF736P8Y RP11-126M14.1 RP11-496I2.7 RP11-797H7.6 MRPS35P3 RPA2P3 AC080002.1 CTD-2509G16.1 IGHVIII-11-1 RP11-654C22.1 RP11-463C14.1 BOLA3P1 AC130360.7
DIS3L2P1 AC117947.1 OR5M4P AC114755.5 RP11-665C14.1 CYCSP28 RP1-66H9.1 SSR1P1 RP11-475D10.5 GS1-388B5.6 DEFB104A RBM22P13 DEFB121 OR2P1P RP11-1315F8.2 RP11-513D4.3 ZNF736P1Y RP11-812E19.13 DEFA10P UQCRFS1P3 COX6CP6 AP000860.2 VN1R88P RP1-32I10.11 RP11-960H2.1
SLAMF6P1 HSPD1P18 RP5-1114G22.1 RARRES2P8 RPS6P12 PRLH RP11-455J15.1 OR4X7P ARL2BPP6 CPXCR1 RP3-481F12.1 AC112719.1 IGLJCOR18 SFT2D3 NMB RBM22P6 RP11-1396O13.14 AC018696.4 CH17-333M13.2 XTBD1P1 RPS20P25 CTD-3107M8.1 RP11-1113L8.7 NPS RP11-305A4.5
